GO term: germ-line cyst formation
Species: Drosophila melanogaster
Database: Gene Ontology annotations
Description: Formation of a group of interconnected cells derived from a single gonial founder cell.
Identifier: GO:0048134
Synonyms: germline cyst formation
Parent terms: is a cell population proliferation; part of germ cell development
Child terms with annotated genes: female germ-line cyst formation (26); male germ-line cyst formation (2)
Aspect: biological process
Evidence codes: IGI genetic interaction; IMP mutant phenotype; TAS traceable author statement

Genes annotated directly (7):
- Cbl (Cbl proto-oncogene): involved in, IGI with Fmr1 PMID:19306863
- CycB (Cyclin B): involved in, IGI with pgc PMID:29198563; IMP PMID:29198563
- Dhc64C (Dynein heavy chain 64C): involved in, TAS PMID:10370240
- enc (encore): involved in, TAS PMID:10370240
- Fmr1 (Fragile X messenger ribonucleoprotein 1): involved in, IGI with Cbl PMID:19306863; IMP PMID:19306863
- hts (hu li tai shao): involved in, TAS PMID:10370240
- pgc (polar granule component): involved in, IGI with CycB PMID:29198563; IMP PMID:29198563

Further genes annotated to more specific terms (27):
AGO1, alien, alpha-Spec, bam, Cdk1, CSN1b, CSN3, CSN5, CSN7, cuff, Dcr-1, drosha, Iml1, Inx2, Lis-1, mei-P26, mTor, Myt1, NHP2, nsl1, otu, pasha, Pdcd4, Phf7, Reepl1,
slmb, Sxl
